Hyperzincemia and Hypercalprotectinemia
Homo sapiens, Rat Genome Database disease ontology annotations

Identifier: DOID:9002944
Parent terms: is a metal metabolism disorder
Child terms with annotated genes: autoinflammatory syndrome with cytopenia, hyperzincemia, and hypercalprotectinemia (1)
Evidence codes: IAGP association of genotype and phenotype

Genes annotated directly (1):
- PSTPIP1 (proline-serine-threonine phosphatase interacting protein 1): IAGP from ClinVar PMID:11971877; IAGP from ClinVar PMID:25741868
